Organism: Homo sapiens
Source: miEAA, miRTarBase mature

microRNAs (46):
- hsa-miR-30c-1-3p
- hsa-miR-1273h-5p
- hsa-miR-34b-3p
- hsa-miR-4257
- hsa-miR-485-5p
- hsa-miR-6788-5p
- hsa-miR-668-5p
- hsa-miR-665
- hsa-miR-6785-5p
- hsa-miR-4537
- hsa-miR-3689a-3p
- hsa-miR-4649-3p
- hsa-miR-6799-5p
- hsa-miR-7106-5p
- hsa-miR-4728-5p
- hsa-miR-1247-3p
- hsa-miR-377-5p
- hsa-miR-5186
- hsa-miR-4768-3p
- hsa-miR-6779-5p
- hsa-miR-6780a-5p
- hsa-miR-4478
- hsa-miR-6499-3p
- hsa-miR-6808-5p
- hsa-miR-455-3p
- hsa-miR-2467-3p
- hsa-miR-6500-3p
- hsa-miR-887-5p
- hsa-miR-1827
- hsa-miR-6516-5p
- hsa-miR-3689b-3p
- hsa-miR-6884-5p
- hsa-miR-6893-5p
- hsa-miR-3929
- hsa-miR-6086
- hsa-miR-6883-5p
- hsa-miR-6828-5p
- hsa-miR-30c-2-3p
- hsa-miR-6720-3p
- hsa-miR-30b-3p
- hsa-miR-149-3p
- hsa-miR-7160-5p
- hsa-miR-3689c
- hsa-miR-940
- hsa-miR-3614-5p
- hsa-miR-4722-5p

microRNA set: WFDC8
